Compound: DHF
Species: Homo sapiens
Database: Probes & Drugs

Targets (5):
- CA1 (carbonic anhydrase 1): biochemical pActivity 5.36
- CA12 (carbonic anhydrase 12): biochemical pActivity 5.15
- CA2 (carbonic anhydrase 2): biochemical pActivity 7.35
- CA9 (carbonic anhydrase 9): biochemical pActivity 5.17
- CAN2: biochemical pActivity 4.99
